decreased rate of flight behavior
Drosophila melanogaster, FlyBase phenotype annotations (phenotypic class, or the anatomical structure affected)

Phenotype that is a decrease in any kind of rate (e.g. speed, frequency) of flight behavior (GO:0007629). 'flight behavior' is defined as: 'The response to external or internal stimuli that results in the locomotory process of flight. Flight is the self-propelled movement of an organism through the air.'.

Identifier: FBcv:0007553
Synonyms: reduced rate of flight behavior
Parent terms: is a decreased rate of adult locomotory behavior
Aspect: phenotypic class

Genes whose perturbation gives this phenotype (2):
- Pink1 (PTEN-induced putative kinase 1): Pink1<B9> PMID:37535686
- ntc (nutcracker): ntc<ms771> PMID:37535686
